Gene list: TG(15:0/20:3n6/18:1(11Z))
Species: Homo sapiens
Database: Harmonizome dataset HMDB Metabolites of Enzymes
Link: http://www.hmdb.ca/metabolites/HMDB43490
Set type: metabolite
Association: protein-metabolite associations by manual literature curation
Measurement: association by literature curation

Genes (34):
- P4HB (prolyl 4-hydroxylase subunit beta)
- LIPF (lipase F, gastric type)
- PNPLA4 (patatin like domain 4, phospholipase and triacylglycerol lipase)
- PNLIPRP1 (pancreatic lipase related protein 1)
- PLB1 (phospholipase B1)
- APOC3 (apolipoprotein C3)
- APOB (apolipoprotein B)
- CES1 (carboxylesterase 1)
- MGLL (monoglyceride lipase)
- APOA5 (apolipoprotein A5)
- PNLIP (pancreatic lipase)
- CPT1A (carnitine palmitoyltransferase 1A)
- DGAT2 (diacylglycerol O-acyltransferase 2)
- APOA4 (apolipoprotein A4)
- SLC27A1 (solute carrier family 27 member 1)
- CPT1B (carnitine palmitoyltransferase 1B)
- MOGAT1 (monoacylglycerol O-acyltransferase 1)
- CPT2 (carnitine palmitoyltransferase 2)
- APOA1 (apolipoprotein A1)
- MTTP (microsomal triglyceride transfer protein)
- LPL (lipoprotein lipase)
- PNPLA3 (patatin like domain 3, 1-acylglycerol-3-phosphate O-acyltransferase)
- MOGAT2 (monoacylglycerol O-acyltransferase 2)
- DGAT1 (diacylglycerol O-acyltransferase 1)
- LIPC (lipase C, hepatic type)
- CETP (cholesteryl ester transfer protein)
- CD36 (CD36 molecule (CD36 blood group))
- MOGAT3 (monoacylglycerol O-acyltransferase 3)
- LIPG (lipase G, endothelial type)
- LIPE (lipase E, hormone sensitive type)
- APOE (apolipoprotein E)
- CEL (carboxyl ester lipase)
- LIPA (lipase A, lysosomal acid type)
- PNLIPRP2 (pancreatic lipase related protein 2 (gene/pseudogene))
